Organism: Homo sapiens
Source: Harmonizome dataset DisGeNET Gene-Disease Associations
Set type: disease
Association: gene-disease associations curated from genetic association studies
Measurement: genetic association by data aggregation from genome-wide association and other genetic association studies

Genes (24):
CTNNB1, MCC, SFRP1, BCL2L1, CKAP4, APC, PIK3CA, PTCH1, BCL10, SFRP5, SFRP2, BCL2, PCNA, TP53, KRAS, SOX2, AXIN2, CDKN2A, UVRAG, TP63, GJA1, BRAF, FRZB, RPE65

Set: Basaloid Squamous Cell Carcinoma
A squamous cell carcinoma that has a solid, closely packed growth of cells with hyperchromatic nuclei, scant cytoplasm, small cystic spaces, and foci of necrosis. It has overlying squamous dysplasia, rare foci of overt keratinization, and/or coexistent keratinizing squamous cell carcinoma. (Human Disease Ontology, DOID_5522)
Link: https://www.disgenet.org/browser/0/1/0/C1266005
